Organism: Danio rerio
Source: Alliance of Genome Resources disease annotations
Evidence codes: IEA electronic annotation

Associated genes (12):
- vhl (von Hippel-Lindau tumor suppressor): implicated via orthology, IEA based on VHL (Hsa)
- epas1a (endothelial PAS domain protein 1a): implicated via orthology, IEA based on EPAS1 (Hsa)
- gata1b (GATA binding protein 1b): marker via orthology, IEA based on Gata1 (Rno)
- gata1a (GATA binding protein 1a): marker via orthology, IEA based on Gata1 (Rno)
- vhll (von Hippel-Lindau tumor suppressor like): implicated via orthology, IEA based on VHL (Hsa)
- epas1b (endothelial PAS domain protein 1b): implicated via orthology, IEA based on EPAS1 (Hsa)
- egln1a (egl-9 family hypoxia inducible factor 1a): implicated via orthology, IEA based on EGLN1 (Hsa)
- serpine1 (serpin peptidase inhibitor, clade E (nexin, plasminogen activator inhibitor type 1), member 1): marker via orthology, IEA based on Serpine1 (Rno)
- ace (angiotensin I converting enzyme (peptidyl-dipeptidase A) 1): implicated via orthology, IEA based on ACE (Hsa)
- egln1b (egl-9 family hypoxia inducible factor 1b): implicated via orthology, IEA based on EGLN1 (Hsa)
- epor (erythropoietin receptor): implicated via orthology, IEA based on EPOR (Hsa) | marker via orthology, IEA based on Epor (Rno)
- hbba2 (hemoglobin, beta adult 2): implicated via orthology, IEA based on HBB (Hsa)

Further genes annotated to more specific terms (26):
- bcl2l1 (BCL2 like 1)
- bpgm (2,3-bisphosphoglycerate mutase)
- cd36 (CD36 molecule (CD36 blood group))
- epoa (erythropoietin a)
- epob (erythropoietin b)
- gsr (glutathione-disulfide reductase)
- gstm.1 (glutathione S-transferase mu, tandem duplicate 1)
- gstm.2 (glutathione S-transferase mu tandem duplicate 2)
- hbaa1 (hemoglobin, alpha adult 1)
- hbaa2 (hemoglobin, alpha adult 2)
- hbae1.1 (hemoglobin, alpha embryonic 1.1)
- hbae4 (hemoglobin alpha embryonic-4)
- hbba1.2 (hemoglobin, beta adult 1.2)
- jak2a (Janus kinase 2a)
- jak2b (Janus kinase 2b)
- mhc1uba (major histocompatibility complex class I UBA)
- mhc1uma (major histocompatibility complex class I UMA)
- mhc1zba (major histocompatibility complex class I ZBA)
- mhc1zca (major histocompatibility complex class I ZCA)
- mhc1zda (major histocompatibility complex class I ZDA)
- mhc1zea (major histocompatibility complex class I ZEA)
- mhc1zfa (major histocompatibility complex class I ZFA)
- mhc1zja (major histocompatibility complex class I ZJA)
- sh2b3 (SH2B adaptor protein 3)
- slc30a10 (solute carrier family 30 member 10)
- snx16 (sorting nexin 16)

Disease: polycythemia
A bone marrow disease characterized by an increased number of red blood cells in the bloodstream resulting in thicker blood and reduced blood flow.
Identifier: DOID:8432
Synonyms: erythrocythemia; erythrocytoses; Erythrocytosis; polycythemias
Parent terms: is a bone marrow disease; is a hematopoietic system disease
Child terms with annotated genes: hypermanganesemia with dystonia 1 (1); primary polycythemia (32); acquired polycythemia (1)
